Microdontia (Disorder)
Homo sapiens, Harmonizome dataset DisGeNET Gene-Disease Associations

Link: https://www.disgenet.org/browser/0/1/0/C0240340
Set type: disease
Association: gene-disease associations curated from genetic association studies
Measurement: genetic association by data aggregation from genome-wide association and other genetic association studies

Genes (109):
- ABCA4 (ATP binding cassette subfamily A member 4)
- ADGRV1 (adhesion G protein-coupled receptor V1)
- AMELX (amelogenin X-linked)
- ARID1B (AT-rich interaction domain 1B)
- ATP6V0A2 (ATPase H+ transporting V0 subunit a2)
- AXIN2 (axin 2)
- B3GAT3 (beta-1,3-glucuronyltransferase 3)
- BAZ1B (bromodomain adjacent to zinc finger domain 1B)
- BCL11B (BCL11 transcription factor B)
- C1R (complement C1r)
- C1S (complement C1s)
- CACNA1C (calcium voltage-gated channel subunit alpha1 C)
- CCDC47 (coiled-coil domain containing 47)
- CDH3 (cadherin 3)
- CHST3 (carbohydrate sulfotransferase 3)
- CHSY1 (chondroitin sulfate synthase 1)
- CKAP2L (cytoskeleton associated protein 2L)
- CLIP2 (CAP-Gly domain containing linker protein 2)
- COL1A1 (collagen type I alpha 1 chain)
- COL3A1 (collagen type III alpha 1 chain)
- COL5A1 (collagen type V alpha 1 chain)
- COL5A2 (collagen type V alpha 2 chain)
- DLX3 (distal-less homeobox 3)
- DNAJC21 (DnaJ heat shock protein family (Hsp40) member C21)
- DPF2 (double PHD fingers 2)
- DYNC2LI1 (dynein cytoplasmic 2 light intermediate chain 1)
- EDA (ectodysplasin A)
- EDA2R (ectodysplasin A2 receptor)
- EDAR (ectodysplasin A receptor)
- EDARADD (EDAR associated via death domain)
- EFL1 (elongation factor like GTPase 1)
- EIF2AK3 (eukaryotic translation initiation factor 2 alpha kinase 3)
- ELN (elastin)
- EVC (EvC ciliary complex subunit 1)
- EVC2 (EvC ciliary complex subunit 2)
- EYA1 (EYA transcriptional coactivator and phosphatase 1)
- FGF3 (fibroblast growth factor 3)
- FGFR1 (fibroblast growth factor receptor 1)
- FOXC1 (forkhead box C1)
- GHR (growth hormone receptor)
- GJA1 (gap junction protein alpha 1)
- GLI1 (GLI family zinc finger 1)
- GREM2 (gremlin 2, DAN family BMP antagonist)
- GTF2I (general transcription factor IIi)
- GTF2IRD1 (GTF2I repeat domain containing 1)
- HEPHL1 (hephaestin like 1)
- IDUA (alpha-L-iduronidase)
- IFT122 (intraflagellar transport 122)
- IFT140 (intraflagellar transport 140)
- IFT43 (intraflagellar transport 43)
- IFT52 (intraflagellar transport 52)
- IRF6 (interferon regulatory factor 6)
- KAT6B (lysine acetyltransferase 6B)
- KDM6A (lysine demethylase 6A)
- KMT2D (lysine methyltransferase 2D)
- LAMA2 (laminin subunit alpha 2)
- LIMK1 (LIM domain kinase 1)
- LRP6 (LDL receptor related protein 6)
- LTBP3 (latent transforming growth factor beta binding protein 3)
- MCOLN1 (mucolipin TRP cation channel 1)
- MLXIPL (MLX interacting protein like)
- MSX1 (msh homeobox 1)
- MYO7A (myosin VIIA)
- NECTIN1 (nectin cell adhesion molecule 1)
- NHP2 (NHP2 ribonucleoprotein)
- NOP10 (NOP10 ribonucleoprotein)
- ORC1 (origin recognition complex subunit 1)
- P4HB (prolyl 4-hydroxylase subunit beta)
- PAX9 (paired box 9)
- PCGF2 (polycomb group ring finger 2)
- PCNT (pericentrin)
- PDZD7 (PDZ domain containing 7)
- PIGA (phosphatidylinositol glycan anchor biosynthesis class A)
- PIGL (phosphatidylinositol glycan anchor biosynthesis class L)
- PIK3R1 (phosphoinositide-3-kinase regulatory subunit 1)
- PITX2 (paired like homeodomain 2)
- PLXND1 (plexin D1)
- PRKD1 (protein kinase D1)
- RAP1A (RAP1A, member of RAS oncogene family)
- RAP1B (RAP1B, member of RAS oncogene family)
- RBBP8 (RB binding protein 8, endonuclease)
- RECQL4 (RecQ like helicase 4)
- REV3L (REV3 like, DNA directed polymerase zeta catalytic subunit)
- RFC2 (replication factor C subunit 2)
- SBDS (SBDS ribosome maturation factor)
- SEC23A (SEC23 homolog A, COPII component)
- SIX1 (SIX homeobox 1)
- SLC25A24 (solute carrier family 25 member 24)
- SMARCAL1 (SNF2 related chromatin remodeling annealing helicase 1)
- SMOC2 (SPARC related modular calcium binding 2)
- SRP54 (signal recognition particle 54)
- SUMO1 (small ubiquitin like modifier 1)
- TBL2 (transducin beta like 2)
- TBX1 (T-box transcription factor 1)
- TFAP2A (transcription factor AP-2 alpha)
- TFAP2B (transcription factor AP-2 beta)
- TGFA (transforming growth factor alpha)
- TP63 (tumor protein p63)
- TRPS1 (transcriptional repressor GATA binding 1)
- TWIST2 (twist family bHLH transcription factor 2)
- UBE3B (ubiquitin protein ligase E3B)
- UBR1 (ubiquitin protein ligase E3 component n-recognin 1)
- USH2A (usherin)
- WDR19 (WD repeat domain 19)
- WDR35 (WD repeat domain 35)
- WDR4 (WDR4 tRNA N7-guanosine methyltransferase non-catalytic subunit)
- WHRN (whirlin)
- WNT10A (Wnt family member 10A)
- WNT10B (Wnt family member 10B)
